Organism: Danio rerio
Source: Alliance of Genome Resources disease annotations
Evidence codes: IEA electronic annotation

Associated genes (2):
- gdap1 (ganglioside induced differentiation associated protein 1): implicated via orthology, IEA based on GDAP1 (Hsa)
- trpv4 (transient receptor potential cation channel, subfamily V, member 4): implicated via orthology, IEA based on TRPV4 (Hsa)

Disease: Charcot-Marie-Tooth disease axonal type 2C
A Charcot-Marie-Tooth disease type 2 that has material basis in heterozygous mutation in the TRPV4 gene on chromosome 12q24.
Identifier: DOID:0110182
Synonyms: autosomal cominant axonal Charcot-Marie-Tooth disease type 2C; autosomal dominant axonal Charcot-Marie-Tooth disease, type 2C; autosomal dominant Charcot-Marie-Tooth disease type 2C; Charcot-Marie-Tooth disease type 2C; Charcot-Marie-Tooth neuropathy, type 2C; CMT2C
Parent terms: is a Charcot-Marie-Tooth disease type 2; is a autosomal dominant disease
